RNA polymerase II (RNAPII) (human)
Homo sapiens, Enrichr library CORUM

Set type: subunits of a protein complex or assembly
Resource: http://mips.helmholtz-muenchen.de/genre/proj/corum/

Genes (17):
POLR2H, POLR2L, POLR2D, POLR2K, GTF2F2, POLR2B, RPAP1, GTF2B, POLR2C, GTF2F1, POLR2G, POLR2E, POLR2A, CTDP1, POLR2F, POLR2J, POLR2I
